Organism: Mus musculus
Source: Mouse Genome Informatics, Mammalian Phenotype annotations of single-gene genotypes

Genes whose perturbation gives this phenotype (132):
- Mecp2 (methyl CpG binding protein 2): Mecp2<tm1.1Irsf>/Mecp2<+> PMID:25634563
- Klf6 (Kruppel-like transcription factor 6): Klf6<tm1Fdmn>/Klf6<+> PMID:17297474
- Lgmn (legumain): Lgmn<tm1Ihn>/Lgmn<tm1Ihn> PMID:19106291
- Npc1 (NPC intracellular cholesterol transporter 1): Npc1<m1N>/Npc1<m1N> PMID:9950794
- Ldha (lactate dehydrogenase A): Ldha<a-m1Neu>/Ldha<a-m1Neu> PMID:8224816
- Steap4 (STEAP family member 4): Steap4<tm1Dgen>/Steap4<tm1Dgen> PMID:17482547
- Lipa (lipase A, lysosomal acid type): Lipa<tm1Hodu>/Lipa<tm1Hodu> PMID:11290820
- Clca2 (chloride channel accessory 2): Clca2<tm1Dgen>/Clca2<tm1Dgen>
- Fabp2 (fatty acid binding protein 2, intestinal): Fabp2<tm1Mto>/Fabp2<tm1Mto> PMID:11023988
- Slc13a1 (solute carrier family 13 (sodium/sulfate symporters), member 1): Slc13a1<tm1Mark>/Slc13a1<tm1Mark> PMID:14578452
- Tnf (tumor necrosis factor): Lta/Tnf<tm1Eug>/Lta/Tnf<tm1Eug> PMID:16406654
- Bbs2 (Bardet-Biedl syndrome 2): Bbs2<tm1.1Huss>/Bbs2<tm1.1Huss> PMID:32620959
- Spi1 (Spi-1 proto-oncogene): Spi1<tm1.3Dgt>/Spi1<tm1.3Dgt> PMID:15146183
- Osmr (oncostatin M receptor): Osmr<tm1Mtan>/Osmr<tm1Mtan> PMID:24695736
- Mettl23 (methyltransferase like 23): Mettl23<em1(IMPC)Hmgu>/Mettl23<em1(IMPC)Hmgu>
- hubb (hyper-unconjugated bilirubinemia): hubb/hubb PMID:4086788
- Marveld2 (MARVEL (membrane-associating) domain containing 2): Marveld2<tm1.1Sria>/Marveld2<tm1.1Sria> PMID:23979167
- Bscl2 (BSCL2 lipid droplet biogenesis associated, seipin): Bscl2<tm1Geno>/Bscl2<tm1Geno> PMID:23680914
- Ids (iduronate 2-sulfatase): Ids<tm1Muen>/Y PMID:17876721
- Fhip2b (FHF complex subunit HOOK interacting protein 2B): Fhip2b<em1Wwan>/Fhip2b<em1Wwan> PMID:32289885
- Txnip (thioredoxin interacting protein): Txnip<Hyplip1>/Txnip<Hyplip1> PMID:15173414
- Pappa2 (pappalysin 2): Pappa2<tm1Lex>/Pappa2<tm1Lex> PMID:21586553
- Ifitm1 (interferon induced transmembrane protein 1): Ifitm1<tm1.1Ieg>/Ifitm1<tm1.1Ieg> PMID:23115618
- Arnt2 (aryl hydrocarbon receptor nuclear translocator 2): Arnt2<em1Btlr>/Arnt2<em1Btlr> PMID:30563851
- Cyp2c70 (cytochrome P450, family 2, subfamily c, polypeptide 70): Cyp2c70<em1Utr>/Cyp2c70<em1Utr> PMID:31645370; Cyp2c70<em1Sjka>/Cyp2c70<em1Sjka> PMID:35934110
- Decr1 (2,4-dienoyl CoA reductase 1, mitochondrial): Decr1<tm1Jkh>/Decr1<tm1Jkh> PMID:19578400
- Klf3 (Kruppel-like transcription factor 3 (basic)): Klf3<Gt(XS0187)Wtsi>/Klf3<Gt(XS0187)Wtsi> PMID:23874215; Klf3<Gt(CH0516)Wtsi>/Klf3<Gt(CH0516)Wtsi> PMID:23874215
- Slc5a10 (solute carrier family 5 (sodium/glucose cotransporter), member 10): Slc5a10<tm1Csk>/Slc5a10<tm1Csk> PMID:23451068
- Wdr11 (WD repeat domain 11): Wdr11<Gt(Ayu21-KBW205)Imeg>/Wdr11<+> PMID:29263200
- Cybrd1 (cytochrome b reductase 1): Cybrd1<tm1Nca>/Cybrd1<tm1Nca> PMID:15961514
- Slc29a3 (solute carrier family 29 (nucleoside transporters), member 3): Slc29a3<em1(IMPC)Mbp>/Slc29a3<em1(IMPC)Mbp>
- Ffar4 (free fatty acid receptor 4): Ffar4<tm1Gdds>/Ffar4<tm1Gdds> PMID:22343897
- Fgf21 (fibroblast growth factor 21): Fgf21<tm1Emf>/Fgf21<tm1Emf> PMID:19819944; Fgf21<tm1Nit>/Fgf21<tm1Nit> PMID:19589869
- Prdx5 (peroxiredoxin 5): Prdx5<tm1Dsle>/Prdx5<tm1Dsle> PMID:29777756
- Abcc2 (ATP-binding cassette, sub-family C member 2): Abcc2<tm1Ahs>/Abcc2<tm1Ahs> PMID:16611851
- Hpcal1 (hippocalcin-like 1): Hpcal1<em1Ylzg>/Hpcal1<em1Ylzg> PMID:36438486
- Phkb (phosphorylase kinase beta): Phkb<em1(IMPC)J>/Phkb<+> PMID:36077341
- Dguok (deoxyguanosine kinase): Dguok<tm1.1Anka>/Dguok<tm1.1Anka> PMID:31127938
- Kmt2b (lysine (K)-specific methyltransferase 2B): Kmt2b<Gena263>/Kmt2b<+> PMID:23826075; Kmt2b<m1H>/Kmt2b<+> PMID:23826075
- Letmd1 (LETM1 domain containing 1): Letmd1<em1Mbp>/Letmd1<em1Mbp> PMID:34910916
- Pkd2 (polycystin 2, transient receptor potential cation channel): Pkd2<tm1Som>/Pkd2<tm2Som> PMID:20093497
- Rdh1 (retinol dehydrogenase 1 (all trans)): Rdh1<tm1.1Jln>/Rdh1<tm1.1Jln> PMID:17435174
- Whrn (whirlin): Whrn<wi>/Whrn<wi> PMID:6034501
- Abcg5 (ATP binding cassette subfamily G member 5): Abcg5<tm1Plo>/Abcg5<tm1Plo> PMID:16614371
- Hgsnat (heparan-alpha-glucosaminide N-acetyltransferase): Hgsnat<tm1a(EUCOMM)Wtsi>/Hgsnat<tm1a(EUCOMM)Wtsi> PMID:27491071
- Gcgr (glucagon receptor): Gcgr<tm1.1(KOMP)Vlcg>/Gcgr<tm1.1(KOMP)Vlcg>; Gcgr<em2Smoc>/Gcgr<em2Smoc> PMID:32677665
- Gnmt (glycine N-methyltransferase): Gnmt<tm1Ymac>/Gnmt<tm1Ymac> PMID:17937387
- Plekhn1 (pleckstrin homology domain containing N1): Plekhn1<tm1.1Hkon>/Plekhn1<tm1.1Hkon> PMID:27616329
- Mss51 (MSS51 mitochondrial translational activator): Mss51<tm1(KOMP)Vlcg>/Mss51<tm1(KOMP)Vlcg> PMID:29913553
- Gstz1 (glutathione transferase zeta 1 (maleylacetoacetate isomerase)): Gstz1<tm1Pgb>/Gstz1<tm1Pgb> PMID:15277241
- Spin4 (spindlin family, member 4): Spin4<em1Jbn>/Y PMID:36927955; Spin4<em2Jbn>/Y PMID:36927955
- Aida (axin interactor, dorsalization associated): Aida<tm1.1Scli>/Aida<tm1.1Scli> PMID:29617643
- Dnajc15 (DnaJ heat shock protein family (Hsp40) member C15): Dnajc15<Gt(RRN226)Byg>/Dnajc15<Gt(RRN226)Byg> PMID:23530063
- Oca2 (oculocutaneous albinism II): Oca2<p-23DFiOD>/Oca2<p-x> PMID:11074018; Oca2<p-30PUb>/Oca2<p-x> PMID:15051828
- Pkhd1 (polycystic kidney and hepatic disease 1): Pkhd1<tm2Cjwa>/Pkhd1<tm2Cjwa> PMID:22021705
- Fads2 (fatty acid desaturase 2): Fads2<tm1Mtna>/Fads2<tm1Mtna> PMID:19351970
- Wdfy2 (WD repeat and FYVE domain containing 2): Wdfy2<tm1.1Wgz>/Wdfy2<tm1.1Wgz> PMID:32641353
- Grn (granulin): Grn<tm1.1Aidi>/Grn<tm1.1Aidi> PMID:30271659
- Bckdk (branched chain ketoacid dehydrogenase kinase): Bckdk<Gt(VICT48)710Lex>/Bckdk<Gt(VICT48)710Lex> PMID:16875466
- Sc5d (sterol-C5-desaturase): Sc5d<tm1Fdp>/Sc5d<tm1Fdp> PMID:12812989
- a (nonagouti): A<y>/A PMID:18172198
- Alkbh7 (alkB homolog 7): Alkbh7<tm1.1Klng>/Alkbh7<tm1.1Klng> PMID:23572141
- 2010003K11Rik (RIKEN cDNA 2010003K11 gene): 2010003K11Rik<em1Cya>/2010003K11Rik<em1Cya> PMID:35093589
- Alms1 (ALMS1, centrosome and basal body associated): Alms1<Gt(XH152)Byg>/Alms1<Gt(XH152)Byg> PMID:16000322; Alms1<foz>/Alms1<foz> PMID:16516152
- Gba1 (glucosylceramidase beta 1): Gba1<tm1Rlp>/Gba1<tm1Rlp> PMID:11994410
- Gpr61 (G protein-coupled receptor 61): Gpr61<tm1Dgen>/Gpr61<tm1Dgen> PMID:21971119
- Wars1 (tryptophanyl-tRNA synthetase1): Wars1<tm1b(EUCOMM)Hmgu>/Wars1<+>
- Zscan10 (zinc finger and SCAN domain containing 10): Zscan10<Gt(285B6)1.1Cmhd>/Zscan10<Gt(285B6)1.1Cmhd> PMID:25111779
- Iigp1c (interferon inducible GTPase 1C): Iigp1c<em1Btlr>/Iigp1c<em1Btlr> PMID:35842425
- Ncoa6 (nuclear receptor coactivator 6): Ncoa6<tm2Jxu>/Ncoa6<tm2Jxu> PMID:17908797
- Gpr101 (G protein-coupled receptor 101): Gpr101<em7036Tac>/Y
- Gpi1 (glucose-6-phosphate isomerase 1): Gpi1<b-m1Neu>/Gpi1<b-m1Neu> PMID:8417789; Gpi1<b-m2Neu>/Gpi1<b-m2Neu> PMID:8417789
- Cyp1a1 (cytochrome P450, family 1, subfamily a, polypeptide 1): Cyp1a1<tm1.1Dwn>/Cyp1a1<tm1.1Dwn> PMID:19047483; Cyp1a1<tm4.1Dwn>/Cyp1a1<tm4.1Dwn> PMID:19047483
- Nlrp3 (NLR family, pyrin domain containing 3): Nlrp3<tm1Bhk>/Nlrp3<tm1Bhk> PMID:28939830
- Angptl3 (angiopoietin-like 3): Angptl3<tm1Kfuj>/Angptl3<tm1Kfuj> PMID:16508209
- Zbed6 (zinc finger, BED type containing 6): Zbed6<tm1.2Sson>/Zbed6<tm1.2Sson> PMID:29440408
- Hnf1a (HNF1 homeobox A): Hnf1a<tm1Mya>/Hnf1a<tm1Mya> PMID:8598044; Hnf1a<tm2Mya>/Hnf1a<tm2Mya> PMID:8598044
- Rap1gds1 (RAP1, GTP-GDP dissociation stimulator 1): Rap1gds1<tm1Ytk>/Rap1gds1<tm1Ytk> PMID:10793158
- Acox1 (acyl-Coenzyme A oxidase 1, palmitoyl): Acox1<tm1Jkr>/Acox1<tm1Jkr> PMID:8798738
- Igfbp2 (insulin-like growth factor binding protein 2): Igfbp2<tm1Jep>/Igfbp2<tm1Jep> PMID:10976924
- Cav1 (caveolin 1, caveolae protein): Cav1<tm1Mls>/Cav1<tm1Mls> PMID:22326219
- Hmgcs2 (3-hydroxy-3-methylglutaryl-Coenzyme A synthase 2): Hmgcs2<em1(IMPC)Tcp>/Hmgcs2<em1(IMPC)Tcp> PMID:35421611; Hmgcs2<em1(IMPC)Tcp>/Hmgcs2<+> PMID:35421611
- Lepr (leptin receptor): Lepr<db>/Lepr<db> PMID:26441241; Lepr<m5Btlr>/Lepr<m5Btlr> PMID:19582570
- Npy6r (neuropeptide Y receptor Y6): Npy6r<tm1Hhzg>/Npy6r<tm1Hhzg> PMID:24411939
- Opa3 (optic atrophy 3): Opa3<m1Votr>/Opa3<m1Votr> PMID:22869679
- Cyp11b1 (cytochrome P450, family 11, subfamily b, polypeptide 1): Cyp11b1<tm1Chjk>/Cyp11b1<tm1Chjk> PMID:19029289
- Mat1a (methionine adenosyltransferase 1A): Mat1a<tm1Jmm>/Mat1a<tm1Jmm> PMID:11320206
- Mc4r (melanocortin 4 receptor): Mc4r<tm1Lowl>/Mc4r<tm1Lowl> PMID:21906580; Mc4r<tm1Matsu>/Mc4r<tm1Matsu> PMID:31990961
- Nr1h3 (nuclear receptor subfamily 1, group H, member 3): Nr1h3<tm1Djm>/Nr1h3<tm1Djm> PMID:9630215
- Sod2 (superoxide dismutase 2, mitochondrial): Sod2<tm1Cje>/Sod2<tm1Cje> PMID:7493016
- Ldlr (low density lipoprotein receptor): Ldlr<tm1Her>/Ldlr<tm1Her> PMID:21690266
- Nos3 (nitric oxide synthase 3, endothelial cell): Nos3<tm2.1Plh>/Nos3<tm2.1Plh> PMID:23291238
- Cldn12 (claudin 12): Cldn12<tm1.1(KOMP)Vlcg>/Cldn12<tm1.1(KOMP)Vlcg> PMID:31511021
- Fnip1 (folliculin interacting protein 1): Fnip1<em1(IMPC)Ccpcz>/Fnip1<em1(IMPC)Ccpcz>
- Urah (urate (5-hydroxyiso-) hydrolase): Urah<plt2>/Urah<plt2> PMID:20823251
- Igf2bp2 (insulin-like growth factor 2 mRNA binding protein 2): Igf2bp2<tm1Mini>/Igf2bp2<tm1Mini> PMID:25863250
- Xylt2 (xylosyltransferase II): Xylt2<tm1Meh>/Xylt2<tm1Meh> PMID:17517600
- Pparg (peroxisome proliferator activated receptor gamma): Pparg<tm1Avp>/Pparg<+> PMID:17003330
- Ndfip1 (Nedd4 family interacting protein 1): Ndfip1<Gt(RRD002)Byg>/Ndfip1<Gt(RRD002)Byg> PMID:17137798
- Atp5if1 (ATP synthase inhibitory factor subunit 1): Atp5if1<em1Jpy>/Atp5if1<em1Jpy> PMID:34221868
- Serpina12 (serine (or cysteine) peptidase inhibitor, clade A (alpha-1 antiproteinase, antitrypsin), member 12): Serpina12<tm1Jwada>/Serpina12<tm1Jwada> PMID:22837305
- Lta (lymphotoxin A): Lta/Tnf<tm1Eug>/Lta/Tnf<tm1Eug> PMID:16406654
- Stx2 (syntaxin 2): Stx2<tm1Dcru>/Stx2<tm1Dcru> PMID:16710473
- Gtf2ird1 (general transcription factor II I repeat domain-containing 1): Gtf2ird1<Tg(Alb1-Myc)166.8Sst>/Gtf2ird1<+> PMID:8701981
- Fech (ferrochelatase): Fech<m1Pas>/Fech<m1Pas> PMID:1939658
- Ces2a (carboxylesterase 2A): Ces2a<tm1(KOMP)Vlcg>/Ces2a<tm1(KOMP)Vlcg> PMID:37059417
- Lgals3 (lectin, galactose binding, soluble 3): Lgals3<tm1Ftl>/Lgals3<tm1Ftl> PMID:17029217
- Il1r1 (interleukin 1 receptor, type I): Il1r1<tm1Imx>/Il1r1<tm1Imx> PMID:16644674
- Hint2 (histidine triad nucleotide binding protein 2): Hint2<tm1.1Geno>/Hint2<tm1.1Geno> PMID:22961760
- Lcn2 (lipocalin 2): Lcn2<tm1Aade>/Lcn2<tm1Aade> PMID:20332347
- Bhmt (betaine-homocysteine methyltransferase): Bhmt<tm1.2Zei>/Bhmt<tm1.2Zei> PMID:21878621
- Xrcc5 (X-ray repair complementing 5): Xrcc5<em1(IMPC)Ccpcz>/Xrcc5<em1(IMPC)Ccpcz>
- Igf2 (insulin-like growth factor 2): Igf2<tm1Rob>/Igf2<+> PMID:9389646
- Gpat3 (glycerol-3-phosphate acyltransferase 3): Gpat3<tm1Reg>/Gpat3<tm1Reg> PMID:24714397
- Orm2 (orosomucoid 2): Orm2<em1Bcgen>/Orm2<em1Bcgen> PMID:36050503
- Trp53inp1 (transformation related protein 53 inducible nuclear protein 1): Trp53inp1<tm1Acar>/Trp53inp1<tm1Acar> PMID:25828351
- Akr1b7 (aldo-keto reductase family 1, member B7): Akr1b7<tm1.1Anm>/Akr1b7<tm1.1Anm> PMID:22851578
- Kbtbd2 (kelch repeat and BTB (POZ) domain containing 2): Kbtbd2<m1Btlr>/Kbtbd2<m1Btlr> PMID:27708159
- Nr1h4 (nuclear receptor subfamily 1, group H, member 4): Nr1h4<tm1.1Mbj>/Nr1h4<tm1.1Mbj> PMID:23700488
- Ppargc1b (peroxisome proliferative activated receptor, gamma, coactivator 1 beta): Ppargc1b<tm1.1Rev>/Ppargc1b<tm1.1Rev> PMID:17360356; Ppargc1b<tm1.1Avp>/Ppargc1b<tm1.1Avp> PMID:17090215
- Cyp27a1 (cytochrome P450, family 27, subfamily a, polypeptide 1): Cyp27a1<tm1Elt>/Cyp27a1<tm1Elt> PMID:11001949; Cyp27a1<tm1.1(KOMP)Vlcg>/Cyp27a1<tm1.1(KOMP)Vlcg>
- Clspn (claspin): Clspn<tm1(KOMP)Vlcg>/Clspn<+> PMID:36240068
- Agpat2 (1-acylglycerol-3-phosphate O-acyltransferase 2): Agpat2<tm1Garg>/Agpat2<tm1Garg> PMID:19187773
- G6pc1 (glucose-6-phosphatase catalytic subunit 1): G6pc1<tm2.2Jyc>/G6pc1<tm2.2Jyc> PMID:19548314
- Prep (prolyl endopeptidase): Prep<Gt(RRM213)Byg>/Prep<+> PMID:19564876
- Igfbp3 (insulin-like growth factor binding protein 3): Igfbp3<tm1Lex>/Igfbp3<tm1Lex> PMID:20926583
- Otc (ornithine transcarbamylase): Otc<spf-ash>/Y PMID:2920015
- Mlxipl (MLX interacting protein-like): Mlxipl<tm1Kuy>/Mlxipl<tm1Kuy> PMID:15118080
- Lep (leptin): Lep<ob>/Lep<ob> PMID:25144618; Lep<ob>/Lep<ob> PMID:12453895; Lep<ob>/Lep<+> PMID:12000791; 1 more
- Gpr12 (G-protein coupled receptor 12): Gpr12<tm1Dgen>/Gpr12<tm1Dgen> PMID:16887097
- Pygl (liver glycogen phosphorylase): Pygl<tm1a(KOMP)Wtsi>/Pygl<tm1a(KOMP)Wtsi> PMID:31701076
- Babam1 (BRISC and BRCA1 A complex member 1): Babam1<em1(IMPC)Ccpcz>/Babam1<em1(IMPC)Ccpcz>

Phenotype: increased liver weight
a greater than average weight of the bile-secreting exocrine gland
Identifier: MP:0002981
Synonyms: increased hepatic weight
Parent terms: is a enlarged liver; is a abnormal liver weight
